Organism: Mus musculus
Source: miEAA, NPInter mature

microRNAs (5):
- mmu-miR-7b-5p
- mmu-miR-7a-5p
- mmu-miR-129-2-3p
- mmu-miR-3473a
- mmu-miR-185-5p

microRNA set: Nsmf
